# Unclassified ch-nh oxidoreductases (OXRCHNH-U)

Organism: Drosophila melanogaster
Source: FlyBase gene groups

Members (4):
Etf-QO, slgA, Sardh, se

Identifier: FBgg0001000
Parent terms: subgroup of Ch-nh group oxidoreductases (OXRCHNH)
